Organism: Mus musculus
Source: Rat Genome Database disease ontology annotations
Evidence codes: IAGP association of genotype and phenotype; ISO sequence orthology

Genes annotated directly (28):
- Myo15b (myosin XVB): ISO from ClinVar PMID:25741868
- Cacna1s (calcium channel, voltage-dependent, L type, alpha 1S subunit): ISO from ClinVar PMID:25741868
- Tnnt3 (troponin T3, skeletal, fast): ISO from ClinVar PMID:25741868
- Selenon (selenoprotein N): ISO from ClinVar PMID:25741868
- Tpm3 (tropomyosin 3, gamma): ISO from ClinVar PMID:12467750
- Chrna1 (cholinergic receptor nicotinic alpha 1 subunit): ISO from ClinVar PMID:22406191
- Acta1 (actin alpha 1, skeletal muscle): ISO from ClinVar PMID:25741868
- Dna2 (DNA replication helicase/nuclease 2): ISO from ClinVar PMID:25741868
- Clcn1 (chloride channel, voltage-sensitive 1): ISO from ClinVar PMID:10051520
- Trpv4 (transient receptor potential cation channel, subfamily V, member 4): ISO from ClinVar PMID:28492532
- Cbs (cystathionine beta-synthase): ISO from ClinVar PMID:10363126
- Ocrl (OCRL, inositol polyphosphate-5-phosphatase): ISO from ClinVar PMID:25741868
- Ldb3 (LIM domain binding 3): IAGP from MouseDO
- Myh7 (myosin, heavy polypeptide 7, cardiac muscle, beta): ISO from ClinVar PMID:17576681
- Ascc3 (activating signal cointegrator 1 complex subunit 3): ISO from ClinVar PMID:25741868
- Scn4a (sodium channel, voltage-gated, type IV, alpha): ISO from ClinVar PMID:25741868
- Srpk3 (serine/arginine-rich protein specific kinase 3): ISO from ClinVar PMID:25741868
- Ryr1 (ryanodine receptor 1, skeletal muscle): ISO from ClinVar PMID:10097181; ISO from ClinVar PMID:17033962
- Ube3a (ubiquitin protein ligase E3A): ISO from ClinVar PMID:25212744
- Mypn (myopalladin): ISO from ClinVar PMID:16199547
- Ttn (titin): ISO from ClinVar PMID:25741868
- Kansl1 (KAT8 regulatory NSL complex subunit 1): ISO from ClinVar PMID:24056718
- Fxr1 (FMR1 autosomal homolog 1): ISO from ClinVar PMID:25741868
- Col6a6 (collagen, type VI, alpha 6): ISO from ClinVar PMID:25741868
- Alg14 (asparagine-linked glycosylation 14): ISO from ClinVar PMID:16199547
- Jph1 (junctophilin 1): ISO from ClinVar PMID:25741868
- Stac3 (SH3 and cysteine rich domain 3): ISO from ClinVar PMID:23626854
- Inpp5k (inositol polyphosphate 5-phosphatase K): ISO from ClinVar PMID:25741868

Genes annotated directly: ISO from ClinVar (5):
Alg13, Col6a2, Col6a3, Mtrr, Usp9x

Further genes annotated to more specific terms (85):
Actn2 Ankrd1 Ascc1 Atp13a4 Bag3 Bap1 Bicd2 Bin1 Capn3 Casr Cav3 Cbl Ccdc78 Cfl2 Chchd10 Chrnd Cntn1 Col4a1 Cryab Cyb5r3 Cyp1b1 Des Dnajb4 Dnm2 Dnmt1
Dst Dysf Fancg Fars2 Fhl1 Flna Flnb Flnc Ganab Gtf3c5 Gyg1 Hacd1 Hmgcs1 Hspb8 Kbtbd13 Klhl31 Klhl40 Klhl41 Ky Lama2 Lmod3 Map3k20 Mefv Megf10 Mir208b
Mtm1 Mtmr14 Mvk Mybpc1 Myf6 Myh2 Myhas Myl1 Myl2 Myo18b Myod1 Myot Ndufa9 Neb Orai1 Pacsin3 Pax7 Pln Pole Pyroxd1 Rif1 Ryr3 Scn11a Sftpc Speg
Stim1 Svil Syne1 Tnnc2 Tnnt1 Tor1aip1 Tpm2 Trip4 Tuba4a Unc45b

Disease: congenital myopathy
A myopathy that is characterized by hypotonia and weakness, usually present from birth.
Identifier: DOID:0081337
Synonyms: Batten Turner congenital myopathy
Parent terms: is a myopathy
Child terms with annotated genes: congenital myopathy 13 (1); congenital myopathy 25 (1); congenital myopathy 26 (1); congenital myopathy 27 (1); congenital myopathy 28 (1); congenital myopathy 29 (1); Compton-North congenital myopathy (1); congenital myopathy 4A (8); congenital myopathy 6 (3); congenital myopathy 1B (3); congenital myopathy 2B (1); congenital myopathy 2C (1); congenital myopathy 5 (6); congenital myopathy 8 (1); congenital myopathy 9A (1); congenital myopathy 9B (1); congenital myopathy 10B (1); congenital myopathy 14 (1); congenital myopathy 15 (1); congenital myopathy 16 (1); congenital myopathy 17 (1); congenital myopathy 18 (1); congenital myopathy 19 (1); congenital myopathy 20 (1); congenital myopathy 21 (1); congenital myopathy 22A (1); congenital myopathy 22B (2); congenital myopathy 4B (2); congenital myopathy 23 (1); hyaline body myopathy (2); congenital myopathy 10A (1); myotonia congenita (3); nemaline myopathy (18); congenital myopathy 1A (7); congenital structural myopathy (57); Congenital Myopathy 11 (1)
